Organism: Homo sapiens
Source: Gene Ontology annotations
Aspect: cellular component
Evidence codes: IBA biological aspect of ancestor; IDA direct assay; IMP mutant phenotype; TAS traceable author statement

Genes annotated directly (7):
- ASPH (aspartate beta-hydroxylase): located in, IDA PMID:21062895; IDA PMID:22586105
- C2CD2L (C2CD2 like): located in, IDA PMID:28209843
- EMD (emerin): colocalizes with, IDA (existence overlaps mitotic metaphase) PMID:19494128
- OSBPL8 (oxysterol binding protein like 8): located in, IDA PMID:26206935
- STIM1 (stromal interaction molecule 1): located in, IDA PMID:22586105; TAS PMID:26322679
- STIMATE (STIM activating enhancer): is active in, IBA | located in, IDA PMID:26322679; IDA PMID:26644574
- TMEM201 (transmembrane protein 201): colocalizes with, IMP (existence overlaps mitotic metaphase) PMID:19494128

GO term: cortical endoplasmic reticulum
A cortical network of highly dynamic tubules that are juxtaposed to the plasma membrane and undergo ring closure and tubule-branching movements.
Identifier: GO:0032541
Synonyms: cortical ER
Parent terms: is a endoplasmic reticulum tubular network; part of cell cortex
